Organism: Danio rerio
Source: FishEnrichr library GO Biological Process 2018
Set type: genes annotated to a Gene Ontology biological process

Genes (53):
rab1ba, rab33a, arl3b, zgc:162171, chmp3, tmed1a, nsfa, tbc1d4, grtp1a, sys1, copa, cltca, rab11a, grtp1b, copb2, rab34a, tbc1d2, cep290, rab3da, si:ch211-239f4, rab35a, rab3db, ranbp1, stx5al, arl3l1,
rab1bb, arl8, arl6, rab22a, rab34b, tmed1b, zgc:171927, nsfb, tbc1d9, tbc1d10c, si:dkey-151m15, stx7l, rab11al, rabgap1, tbc1d12a, cltcb, rab1aa, rab35b, zfyve16, tbck, arl1, tbc1d12b, stx8, tmed10, rab1ab,
tbc1d9b, arl3l2, rab7b

Set: tbc1d1
